response to retinoic acid
Canis lupus familiaris, Gene Ontology annotations

Any process that results in a change in state or activity of a cell or an organism (in terms of movement, secretion, enzyme production, gene expression, etc.) as a result of a retinoic acid stimulus.

Identifier: GO:0032526
Synonyms: response to vitamin A acid
Parent terms: is a response to lipid; is a response to oxygen-containing compound
Child terms with annotated genes: cellular response to retinoic acid (17)
Aspect: biological process
Evidence codes: IEA electronic annotation

Genes annotated directly: involved in, IEA (13):
- RARG (retinoic acid receptor gamma)
- RARA (retinoic acid receptor alpha)
- CDKN2D (cyclin dependent kinase inhibitor 2D)
- AQP3 (aquaporin 3)
- CTSH (cathepsin H)
- TBX2 (T-box transcription factor 2)
- GATA4 (GATA binding protein 4)
- GATA6 (GATA binding protein 6)
- TRIM16 (tripartite motif containing 16)
- ASCL1 (achaete-scute family bHLH transcription factor 1)
- TMEM161A (transmembrane protein 161A)
- TIE1 (tyrosine kinase with immunoglobulin like and EGF like domains 1)
- HSD17B2 (hydroxysteroid 17-beta dehydrogenase 2)

Further genes annotated to more specific terms (16):
- PTK2B (protein tyrosine kinase 2 beta)
- ABCA1 (ATP binding cassette subfamily A member 1)
- BRINP2 (BMP/retinoic acid inducible neural specific 2)
- BRINP3 (BMP/retinoic acid inducible neural specific 3)
- RXRB (retinoid X receptor beta)
- NDUFA13 (NADH:ubiquinone oxidoreductase subunit A13)
- STRA8 (stimulated by retinoic acid 8)
- AQP1 (aquaporin 1)
- MEIOSIN (meiosis initiator)
- OSR1 (odd-skipped related transcription factor 1)
- TWF2 (twinfilin actin binding protein 2)
- BRINP1 (BMP/retinoic acid inducible neural specific 1)
- GSK3B (glycogen synthase kinase 3 beta)
- ATM (ATM serine/threonine kinase)
- PTK7 (protein tyrosine kinase 7 (inactive))
- CYP26B1 (cytochrome P450 family 26 subfamily B member 1)
